Organism: Homo sapiens
Source: ChEA3 tissue library, pancreas
Content: genes co-expressed with the factor in samples of this tissue

Co-expressed genes (300):
RP11-80H18.3 KCTD6 ARIH2OS CNBD2 IDNK CIBAR1 AC025335.1 HSD11B1L MTFMT KIF9 RSPH9 GNG10 PRORSD1P SPRYD7 FAM174A TMEM220 FSD2 C11orf71 RP11-266L9.1 LSM10 PIGBOS1 METTL23 NSG1 C1D MCEE
UROS GTPBP8 LYRM4 RP11-2J18.1 KLHDC9 ABHD14A COA5 CTD-2006C1.13 ACYP2 ETFRF1 RPAIN CFAP68 OLA1P2 TTC32 CRYZL1 PSTK MEAF6 RP11-33B1.1 NUDCD2 MPLKIP THAP7 LIAS MED30 CISD2 ZNF20
PIGH ISCA2 TSTD3P HMGB1P39 SLC25A14 MIF4GD ZNF835 ANKRD39 PRR34 ISOC1 IMMP2L IAH1 IFT20 MED10 NAP1L6P SERF1A FMC1 PIGP SH3BGR NACA4P CCDC28B DYNLT2B HDIP1 NDUFAF5 SMIM19
ENY2 C19orf73 HSCB SPCS1 NUPR2 RXYLT1 SDHAF2 HINT2 SURF1 ZNHIT3 NDUFA9 SVBP RP1-217P22.2 TM2D1 SLC25A4 ZNG1B TM2D3 ZSWIM7 HYPK AAMDC AMZ2P1 GAMT NMRK1 CMC2 ACYP1
ACBD6 ARL3 WDR83 EMC4 TBPL1 NDUFAF6 LSM8 MTHFS CLVS1 CLUL1 DUSP11 EID2B ATAD3C LIPT1 RAB3A ANAPC10 SPACA9 A1BG TATDN3 VMA22 RP11-217O12.1 P2RX5-TAX1BP3 ZBED11 ALKBH7 PTPMT1
STAG3L4 MDP1 FAM227B IFT22 SPIN2B METTL5 SWSAP1 MCUB CENPS TMEM191C NDUFB6 IMMP1L NME6 C15orf61 PEX7 SLIRP-OT1 PKIB XPA XTBD1 TCEAL1 C18orf32 ZNG1E PIGB RP11-507M3.1 PTS
COX7A2L TMEM128 PTRH1 RP11-730A19.5 ZC2HC1C SHISAL2B ARMCX7P ATP6V1C2 CMC1 TRAPPC4 TRAPPC2B ORMDL1 TEFM ITGAE SRP19 MRPL55 NFU1 FTLP6 DNAJC19 LRTOMT VCF2 SRI SS18L2 DERL2 COX16
SAYSD1 CHCHD5 EMC9 SURF2 HIKESHI DMAC1 EXOG COA8 RP11-195F19.5 PIPOX GJD4 ERLN NBDY IER3IP1 ZNF32 IFT43 TMEM53 FDX2 BOLA3 RPP38 CINP VPS29 LIN7B NUDT7 SPAG16
GET1 UQCC4 MPC2 MRPL34 TMEM17 CISD1 BBIP1 UQCC3 MRPS21 MRPL57 DNAJC30 DTWD1 DUT TRAPPC6A PHKG1 SNAPC5 MRPS14 LINC00674 PIN4 PDCD6IPP2 SCGB2A1 THYN1 DOCK8-AS1 TRAPPC3 PIGC
YAF2 CCDC107 HSBP1L1 CYP3A43 GTF2A2 TMEM11 POP5 POLR2F LRRD1 FSCN3 RNF7 CMB9-22P13.1 ZNF706 TMBIM4 NKAPL ZNG1C BET1 ANAPC16 RHEB MRPL48 MRLN ING2 FLYWCH2 NTPCR TMEM223
SMIM7 SMDT1 RP11-266I3.1 ZC2HC1A DGUOK CNTD1 UQCC6 ARL16 SELENOK TVP23C LRRC74BNL ANAPC11 DCTN3 SNRNP35 C1orf56 C22orf39 TMEM60 MTX2 RTBDN SMIM20 AGXT HSD17B14 MGST3 ETFBKMT AC012454.4
DEMA1 RP11-111F5.5 DGCR6 MPC1 FAM177A1 RP11-452N17.1 C8orf44 SLC25A33 NDUFAB1 HPCA COX11 MORN2 RNLS PET117 TMEM216 TSLIG1 HDDC3 PKD2L2 PSMD9 MTHFD2L SAP18 RP11-722G7.1 CTD-2021K4.1 TMEM14A DUSP28

Transcription factor: ZNF599 (zinc finger protein 599)
